Gene set: OCI-LY7
Species: Homo sapiens
Database: Harmonizome dataset Sanger Dependency Map Cancer Cell Line Proteomics
Description: cell line derived from B-Cell Non-Hodgkin's Lymphoma Tumour (Cell Model Passports, SIDM00459)
Link: https://cellmodelpassports.sanger.ac.uk/passports/SIDM00459
Set type: cell line
Association: gene-cell line associations by differential expression of genes across cell lines
Measurement: protein expression by mass spectrometry

Higher abundance (99):
ACADM, ACYP2, AHNAK2, AKAP13, ALDH1A2, ANP32A, APOL4, BIRC5, BPNT1, C9orf40, CCNA2, CD38, CDCA8, CKAP5, CSK, CYFIP1, DCK, DNMT1, ELF1, ENOPH1, ETS1, EZR, FAM107B, FCRLA, GABARAPL2,
GGA2, GINS4, GRB2, HMCES, HSPA8, HTT, IGHM, INCENP, ISG20, IVL, KIF11, KRT14, LAP3, LIG1, LIN54, LOC100128898, LPGAT1, LRRFIP1, ME1, METAP2, MRFAP1, MROH2B, MTA3, MTMR12, NAGK,
NCAPH, NDC80, NGLY1, NIBAN2, NTF3, PAPSS1, PARP1, PBK, PCBP1, PGM2, PHAX, PLEKHG4B, PLS1, POU2F1, PPP1R2, PPP6R1, PSMD9, PTGS1, PTPN18, PYGL, RALGAPB, RARS2, RBM6, REL, RFC1,
RNASEH2A, RNASEH2C, RPIA, RRM2B, SAP30BP, SERPINB9, SET, SHOC2, SLBP, SMC2, SMC4, SORL1, SPC24, STX7, SWAP70, SYNM, TACC3, TBCC, TERF2IP, TPD52, UBE2O, USP29, XPNPEP1, XYLT1

Lower abundance (99):
DDX3X DAD1 GBA1 HACD3 MACROD1 EIF2AK2 TOR1A NR1I3 MKKS LYPLAL1 RHOC GLB1 AP4S1 SNX24 KDM4E SLIT1 RTN4 VDAC3 SLC30A9 ELOA NAF1 AP2B1 PGRMC1 TIMM22 TOR1AIP1
DPAGT1 LAMP1 ANAPC5 DNAJC3 SEC24B NDUFB3 ARL6IP5 CRLF2 SIGIRR NARS2 MINK1 ITCH NDUFB4 IBA57 RALB GFER POLR3E ANXA2 RDH11 MCFD2 MARCKS PHLDB1 NPC2 MRPS2 NDUFA10
INTS1 NDUFB1 TMX3 STT3B OPA1 TOR1AIP2 NLN SORBS3 MAVS DNAJC13 AP2S1 RDX NEU1 PRCP NDUFA6 ATP6AP1 RPS6KA3 PDP1 NPC1 PPL TRIM25 COL5A2 CLN6 ATP13A1 MINPP1
PRRC1 TMEM126A MYO1C ERMP1 EPHX1 TARBP2 NF2 IFT20 PTPN1 TRIP11 PIGT CNTN5 NDUFA12 CDC42EP4 UQCR10 RPF2 MAEA ACO1 RAB1B ANAPC1 RMND5A MKLN1 SLC4A7 HMGCL
